GO term: A2A adenosine receptor binding
Species: Rattus norvegicus
Database: Gene Ontology annotations
Description: Binding to an A2A adenosine receptor.
Identifier: GO:0031687
Parent terms: is a adenosine receptor binding
Aspect: molecular function
Evidence codes: IEA electronic annotation; IPI physical interaction; ISO sequence orthology

Genes annotated directly (3):
- Grm5 (glutamate metabotropic receptor 5): enables, IPI with Adora2a PMID:12189203
- Necab2 (N-terminal EF-hand calcium binding protein 2): enables, IEA; ISO
- Tsnax (translin-associated factor X): enables, IPI with Adora2a PMID:16617164
